peptidyl-lysine hydroxylation to 5-hydroxy-L-lysine
Danio rerio, Gene Ontology annotations

The hydroxylation of peptidyl-lysine to peptidyl-5-hydroxy-L-lysine.

Identifier: GO:0018395
Parent terms: is a peptidyl-lysine hydroxylation
Aspect: biological process
Evidence codes: ISS sequence or structural similarity

Genes annotated directly (1):
- jmjd6 (jumonji domain containing 6, arginine demethylase and lysine hydroxylase): involved in, ISS
